tRNA (guanine(18)-2'-O-ribose)-methyltransferase activity
Canis lupus familiaris, Gene Ontology annotations

Catalysis of the reaction: S-adenosyl-L-methionine + guanosine 18 in tRNA= S-adenosyl-L-homocysteine + 2'-O-methylguanosine 18 in tRNA + H+.

Identifier: GO:0141100
Synonyms: tRNA (guanine(18)-2'-O-)-methyltransferase activity; tRNA (guanosine(18)-2'-O)-methyltransferase activity
Parent terms: is a tRNA (guanine) methyltransferase activity
Aspect: molecular function
Evidence codes: IEA electronic annotation

Genes annotated directly (1):
- TARBP1 (tRNA guanosine 2 -O-methyltransferase TARBP1): enables, IEA
